Organism: Homo sapiens
Source: Enrichr library Virus-Host PPI P-HIPSTer 2020
Set type: human proteins that interact, or are predicted to interact, with a virus or viral protein
Resource: http://phipster.org/

Genes (260):
AAK1, ABL1, ABL2, ACVR1C, ADCK1, ADCK2, AKT1, ALK, ANKK1, APP, ARHGEF4, ATM, AURKA, AURKB, BMPR2, BMX, BRAF, BRCA1, CAMK1D, CAMKK2, CAMKV, CCNA2, CCNB1, CCND1, CCNG1,
CCNP, CDK1, CDK10, CDK11B, CDK2, CDK4, CDK5, CDK7, CDKL2, CDKL4, CELSR1, CHUK, CIT, CLK4, CNTD1, COQ8A, CPNE7, CSNK1A1, CSNK1A1L, CSNK1E, CSNK1G1, CSNK1G3, CSNK2A1, CSNK2A2, CTR9,
CUL1, DAPK1, DAPK2, DAPK3, DCLK1, DCLK2, DIPK1A, DIPK2A, DYRK1B, DYRK3, EGFR, EIF2AK2, EIF2AK3, ELAVL1, EP300, EPHA10, EPHA5, EPHA6, ERBB3, ERN2, ESR1, EZR, FES, FGFR1, FGFR2,
FN1, GRB2, GRK1, GRK2, GRK3, GRK4, GRK5, GRK6, GRK7, GSK3B, HDAC1, HIPK1, HIPK3, HIPK4, HSPA4, IKBKB, IKBKE, ILK, IRAK1, IRAK4, ITGA4, ITPR3, JAK1, JAK3, KALRN,
LATS1, LCK, LILRB1, LIMK1, LMTK3, LRRK2, LY6G6F, MACF1, MAK, MAP2K1, MAP2K3, MAP2K7, MAP3K1, MAP3K10, MAP3K14, MAP3K19, MAP3K3, MAP3K4, MAP3K5, MAP3K7, MAP4K1, MAPK1, MAPK14, MAPK15, MAPK3,
MAPK4, MAPK6, MAPK8, MAPK8IP1, MAPK8IP3, MAPKAPK3, MAPKAPK5, MARK2, MARK3, MAST4, MEF2A, MEF2C, MINK1, MKNK2, MMS19, MSN, MUSK, MYC, MYLK3, MYLK4, NDUFA9, NEK10, NEK3, NEK4, NEK5,
NEK6, NEK7, NIM1K, NLK, NPR1, NRBP2, OXSR1, PAK1, PAK2, PAK4, PDPK1, PDPK2P, PHKG2, PHLPP1, PIM3, PKDCC, PKM, PKN1, PKN3, PLEKHA7, PLK1, PLS3, PNCK, PRKAA1, PRKAB1,
PRKACA, PRKACB, PRKAR2A, PRKCA, PRKCB, PRKCD, PRKCE, PRKCI, PRKCQ, PRKCZ, PRKD1, PRKD3, PRKX, PRKY, PSKH1, PSKH2, PTPN7, PXK, RAD23B, RET, RPL27A, RPS6KA1, RPS6KA3, RPS6KB1, RPS6KC1,
RPS6KL1, SBK1, SBK2, SBK3, SCYL1, SCYL2, SCYL3, SFN, SGK2, SGK3, SHANK3, SQSTM1, SRC, SRMS, SRPK2, SSH2, STAT1, STAT3, STK11, STK25, STK26, STK3, STK31, STK32A, STK32B,
STK32C, STK33, STK38, STK4, STK40, STKLD1, SUMO1, SUMO2, TBCK, TESK2, TEX14, TGFBR1, TNFRSF1A, TP53RK, TRIB2, TRIB3, TRIM28, TSSK2, TSSK3, TSSK6, TTBK1, TTN, UBC, ULK2, ULK3,
ULK4, VCP, WEE2, YWHAB, YWHAE, YWHAG, YWHAH, YWHAQ, YWHAZ, ZAP70

Gene set: Molluscum contagiosum virus subtype 1 MC017L (gene: MC017L)
